arteriosclerosis obliterans
Danio rerio, Alliance of Genome Resources disease annotations

Common occlusive arterial disease which is caused by ATHEROSCLEROSIS. It is characterized by lesions in the innermost layer (ARTERIAL INTIMA) of arteries including the AORTA and its branches to the extremities. Risk factors include smoking, HYPERLIPIDEMIA, and HYPERTENSION.

Identifier: DOID:5160
Parent terms: is a arteriosclerosis
Evidence codes: IEA electronic annotation

Associated genes (1):
- thpo (thrombopoietin): marker via orthology, IEA based on THPO (Hsa)
